GOBP_AXONAL_TRANSPORT_OF_MITOCHONDRION
Mus musculus, MSigDB 2026.2.Mm, GO biological process

axonal transport of mitochondrion

Exact source: GO:0019896

Members (24):
- Nefl (neurofilament, light polypeptide)
- Armcx1 (armadillo repeat containing, X-linked 1)
- Hdac6 (histone deacetylase 6)
- Agtpbp1 (ATP/GTP binding protein 1)
- Spast (spastin)
- Armc10 (armadillo repeat containing 10)
- Agbl4 (ATP/GTP binding protein-like 4)
- Sybu (syntabulin (syntaxin-interacting))
- Uchl1 (ubiquitin carboxy-terminal hydrolase L1)
- Armcx2 (armadillo repeat containing, X-linked 2)
- Armcx3 (armadillo repeat containing, X-linked 3)
- Armcx6 (armadillo repeat containing, X-linked 6)
- Hif1a (hypoxia inducible factor 1, alpha subunit)
- Kifc2 (kinesin family member C2)
- Fez1 (fasciculation and elongation protein zeta 1)
- Kif5c (kinesin family member 5C)
- Hsbp1 (heat shock factor binding protein 1)
- Trak1 (trafficking protein, kinesin binding 1)
- Map6 (microtubule-associated protein 6)
- Mgarp (mitochondria localized glutamic acid rich protein)
- Nefh (neurofilament, heavy polypeptide)
- Actr10 (ARP10 actin-related protein 10)
- Kif5b (kinesin family member 5B)
- Kif5a (kinesin family member 5A)
